Organism: Rattus norvegicus
Source: Gene Ontology annotations
Aspect: biological process
Evidence codes: ISO sequence orthology

Genes annotated directly (3):
- Abca1 (ATP binding cassette subfamily A member 1): acts upstream of or within, ISO
- Cwh43 (cell wall biogenesis 43 C-terminal homolog): acts upstream of or within, ISO
- Trpv1 (transient receptor potential cation channel, subfamily V, member 1): acts upstream of or within, ISO

Further genes annotated to more specific terms (86):
- Acvr2b (activin A receptor type 2B)
- Adcyap1 (adenylate cyclase activating polypeptide 1)
- Agt (angiotensinogen)
- Anxa1 (annexin A1)
- Aqp1 (aquaporin 1)
- Cacna1c (calcium voltage-gated channel subunit alpha1 C)
- Cartpt (CART prepropeptide)
- Ccdc186 (coiled-coil domain containing 186)
- Cckar (cholecystokinin A receptor)
- Cdk16 (cyclin-dependent kinase 16)
- Cga (glycoprotein hormones, alpha polypeptide)
- Cltrn (collectrin, amino acid transport regulator)
- Cpe (carboxypeptidase E)
- Cplx1 (complexin 1)
- Cplx3 (complexin 3)
- Cyb5r4 (cytochrome b5 reductase 4)
- Dgat1 (diacylglycerol O-acyltransferase 1)
- Ecrg4 (ECRG4 augurin precursor)
- Edn1 (endothelin 1)
- Edn3 (endothelin 3)
- Exoc3l1 (exocyst complex component 3-like 1)
- Fam3a (FAM3 metabolism regulating signaling molecule A)
- Fam3b (FAM3 metabolism regulating signaling molecule B)
- Ffar1 (free fatty acid receptor 1)
- Ffar4 (free fatty acid receptor 4)
- Fkbp1b (FKBP prolyl isomerase 1B)
- Fshb (follicle stimulating hormone subunit beta)
- Fshr (follicle stimulating hormone receptor)
- Ghrh (growth hormone releasing hormone)
- Ghsr (growth hormone secretagogue receptor)
- Glp1r
- Gpr119 (G protein-coupled receptor 119)
- Hmga1 (high mobility group AT-hook 1)
- Hnf1a (HNF1 homeobox A)
- Hnf1b (HNF1 homeobox B)
- Htt (huntingtin)
- Il1rn (interleukin 1 receptor antagonist)
- Il6 (interleukin 6)
- Ildr2 (immunoglobulin-like domain containing receptor 2)
- Jagn1 (jagunal vesicle mediated transporter 1)
- Lep (leptin)
- Mafa (MAF bZIP transcription factor A)
- Mc4r (melanocortin 4 receptor)
- Mmp7 (matrix metallopeptidase 7)
- Myo5a (myosin VA)
- Neurod1 (neuronal differentiation 1)
- Npff
- Park7 (Parkinsonism associated deglycase)
- Pclo (piccolo (presynaptic cytomatrix protein))
- Pdx1 (pancreatic and duodenal homeobox 1)
- Prkaca (protein kinase cAMP-activated catalytic subunit alpha)
- Ptprn (protein tyrosine phosphatase, receptor type, N)
- Ptprn2 (protein tyrosine phosphatase, receptor type N2)
- Rab11b (RAB11B, member RAS oncogene family)
- Rab11fip2 (RAB11 family interacting protein 2)
- Rab11fip5 (RAB11 family interacting protein 5)
- Rab1a (RAB1A, member RAS oncogene family)
- Rab3a (RAB3A, member RAS oncogene family)
- Raf1 (Raf-1 proto-oncogene, serine/threonine kinase)
- Rapgef4 (Rap guanine nucleotide exchange factor 4)
- Rbm4 (RNA binding motif protein 4)
- Rims2 (regulating synaptic membrane exocytosis 2)
- Selenot (selenoprotein T)
- Slc16a10 (solute carrier family 16 member 10)
- Slc16a2 (solute carrier family 16 member 2)
- Slc18a2 (solute carrier family 18 member A2)
- Slc30a8 (solute carrier family 30 member 8)
- Smad2 (SMAD family member 2)
- Smpd3 (sphingomyelin phosphodiesterase 3)
- Snap25 (synaptosome associated protein 25)
- Snapin (SNAP-associated protein)
- Snord33 (small nucleolar RNA, C/D box 33)
- Snord34 (small nucleolar RNA, C/D box 34)
- Snord35a (small nucleolar RNA, C/D box 35A)
- Snx19 (sorting nexin 19)
- Stx1a (syntaxin 1A)
- Stxbp3 (syntaxin binding protein 3)
- Syt13 (synaptotagmin 13)
- Syt4 (synaptotagmin 4)
- Syt7 (synaptotagmin 7)
- Tacr2 (tachykinin receptor 2)
- Tor2a (torsin family 2, member A)
- Trpv4 (transient receptor potential cation channel, subfamily V, member 4)
- Ube2q1 (ubiquitin conjugating enzyme E2 Q1)
- Vgf (VGF nerve growth factor inducible)
- Vip

GO term: peptide secretion
The controlled release of a peptide from a cell or a tissue.
Identifier: GO:0002790
Parent terms: is a peptide transport; is a secretion
Child terms with annotated genes: antimicrobial peptide secretion (1); peptide hormone secretion (85)
